# K6-linked polyubiquitin modification-dependent protein binding

Organism: Sus scrofa
Source: Gene Ontology annotations
Aspect: molecular function
Evidence codes: IEA electronic annotation

Binding to a protein upon poly-ubiquitination formed by linkages between lysine residues at position 6 in the target protein.

Genes annotated directly (1):
- MINDY2 (MINDY lysine 48 deubiquitinase 2): enables, IEA

Identifier: GO:0071796
Parent terms: is a polyubiquitin modification-dependent protein binding
